Organism: Homo sapiens
Source: miEAA, miRPathDB GO Biological process mature

microRNAs (8):
hsa-miR-1249-3p, hsa-miR-335-5p, hsa-miR-33a-5p, hsa-miR-126-3p, hsa-miR-378b, hsa-miR-199a-5p, hsa-miR-451a, hsa-miR-378a-3p

microRNA set: lipid transport
